microRNA set: Dnajc3
Species: Mus musculus
Database: miEAA, miRTarBase mature

microRNAs (1):
- mmu-miR-30e-5p
